Organism: Homo sapiens
Source: Enrichr library Rummagene kinases
Set type: gene sets mined from supplementary tables of open-access papers
Resource: https://rummagene.com/

Genes (22):
- ARG2 (arginase 2)
- ASPG (asparaginase)
- BEST2 (bestrophin 2)
- CLDN8 (claudin 8)
- CYP2W1 (cytochrome P450 family 2 subfamily W member 1)
- FGFBP1 (fibroblast growth factor binding protein 1)
- HKDC1 (hexokinase domain containing 1)
- HMGCS2 (3-hydroxy-3-methylglutaryl-CoA synthase 2)
- ITPKA (inositol-trisphosphate 3-kinase A)
- MNX1 (motor neuron and pancreas homeobox 1)
- NAGS (N-acetylglutamate synthase)
- NMU (neuromedin U)
- PAPSS2 (3'-phosphoadenosine 5'-phosphosulfate synthase 2)
- PBLD (phenazine biosynthesis like protein domain containing)
- PRLR (prolactin receptor)
- SELENBP1 (selenium binding protein 1)
- SH3RF2 (SH3 domain containing ring finger 2)
- SLC16A9 (solute carrier family 16 member 9)
- SULT1C2 (sulfotransferase family 1C member 2)
- SYBU (syntabulin)
- UGT8 (UDP glycosyltransferase 8)
- VSIG2 (V-set and immunoglobulin domain containing 2)

Set: PMC9279158-41588 2022 1100 MOESM3 ESM.xlsx-Supplementary Table 4-Leach BRAF-DOWN BRAF
Study: PMC9279158
